BHLHA9 (basic helix-loop-helix family member a9)
Homo sapiens, ChEA3 tissue library, skin

Content: genes co-expressed with the factor in samples of this tissue

Co-expressed genes (300):
RBPMS2 GAL3ST3 CCDC92B JPH4 PABPC1L2B COL26A1 ALPL SYT3 LY6L IGLON5 C19orf84 GRIK5 TMEFF1 TMEM82 ZSCAN10 CHST13 CLDN6 LRFN2 PLPPR3 SYT6 SYNDIG1L PRR36 PRKCG LRRK1 CYP2S1
IFNL4P1 UCMA PODXL FAM163B RP11-392E22.3 SLC7A3 ZIC2 C13orf42 CNMD GPC4 LINGO1 JPH3 CHST4 CENPVL1 RP11-141O19.1 ECEL1P1 CENPVL3 YBX2 CHST8 PALM3 EPHA8 GALNT17 VRTN SMPDL3B FEZF1
MSX2P1 FGFR4 HES3 PHC1 GH2 RP1-302G2.5 ZDHHC19 ATP1A3 RP11-372E1.7 IGFBP2 ATP1A2 LHFPL4 CACNG5 LPCAT1 PDZD4 ENTREP2 KIF1A UTF1 HTR1A EIF4E1B ZIC3 MMP25 GABRB3 LRRN1 NLGN4X
KLHDC7A LARGE2 SLC16A1 CACNA2D2 SLC2A3 CACNG7 KIRREL2 TAFA4 PROKR1 PHC1P1 NMRK2 B3GNT7 FIMP1 PDYN HCN4 OTX2 PTPN5 NKAIN1 RCOR2 ITLN2 AC243734.1 ZDHHC22 UNC5D TCF7L1 UGT3A2
GLDC MAGEL2 ADCY5 MFSD6L HRH3 EPHA1 ANKRD24 FRAS1 C16orf96 RP11-284L19.1 SCN4A PHF21B TERF1 GPC2 IGSF1 CAMKV HMX2 ADD2 PROM1 RIMS4 MMP15 PROKR2 NLGN3 ADRA2B SLC29A1
ROR1 FAM236A CGN SNRPN LAPTM4B SYT4 HHLA1 PRSS50 SFRP1 CRIPTO RP11-216L13.16 ZIC5 FAM131B MFGE8 UNC13A DPEP3 GABRA5 PRSS46P TUNAR SCAMP5 MYCLP1 AMBP N4BP3 SEZ6L2 KCNK5
LL0XNC01-16G2.1 APELA LRRC37A12P CELSR3 KIF5C NNAT SSTR5 USP44 IGSF21 ADGRL1 GRAMD1A KDR ANOS1 EMX1 CNTNAP2 ARID3B AASS ADCYAP1R1 GDF3 CD200 GRM4 FIGNL2 FZD7 TMEM132B RP11-240B13.2
WFIKKN1 ERBB2 B3GALT5 NUP210 GRID2 CBX2 SEPHS1 NRXN2 FGFBP3 KCNH2 GPR20 UGP2 KCNQ2 GET1P1 SLC8A2 RP11-554D14.2 PIPOX VWDE ZFP42 TACR3 MCRIP2P1 RP11-547M24.1 SCG3 HTR2C KIF26A
CILP2 RND2 DAZL SYT2 CUZD1 HAPLN4 GRIN2D EFNA2 RAB17 PRM1 DPYSL3 POLR3G DGKK FAM171A2 GPRC5B FGFR1 KCNG3 TEK TCEAL5 KLRG2 ADAMTS8 PDE9A SALL2 CRIP3 ITM2C
TMEM278 CYP26A1 CA11 CRYGEP LRRC3B NIPSNAP1 HPN CLDN3 VASH2 GDF1 TCF15 ERVMER34-1 GPR19 PODXL2 HAPLN3 SCGB3A2 LIN28B KCTD8 ADAMTS19 PRSS44P HTR7 OGDHL PSIP1 PRDM14 FREM2
RNF44 ENHO SINHCAF NXPH2 LARP7 BEND4 CALB1 FZD5 CRABP1 AKAP1 NEK4P2 KCNK12 NEU4 PKDCC LCN10 FSD1 MAPK8IP1 CD24 GPC3 RP11-420K14.3 DPPA4 DISP3 AF165138.7 IGF2BP3 ADAMTS7
PFN3 CACNA1I CTD-2537I9.19 SMO PCDHB2 LOC102724560 LIN28A FXYD7 NECTIN2 SNAI3 TBX22 PRSS42P RASL11B RP11-554D14.3 CLDN19 LAMC3 NFE2L3 TMEM59L MAGEA13P KLHL23 MSH2 NPR1 SULT4A1 RNF2P1 GFY
